GO0046790 virion binding
Homo sapiens, miEAA, miRWalk GO mature

microRNAs (38):
hsa-miR-17-3p hsa-miR-320a-3p hsa-miR-18a-3p hsa-miR-149-5p hsa-miR-342-5p hsa-miR-148a-3p hsa-miR-15a-5p hsa-miR-760 hsa-miR-1226-3p hsa-miR-130b-3p hsa-miR-484 hsa-miR-183-5p hsa-miR-92a-3p hsa-miR-423-5p hsa-miR-218-5p hsa-miR-30c-1-3p hsa-miR-1-3p hsa-miR-197-3p hsa-miR-192-5p hsa-miR-320b hsa-miR-18a-5p hsa-miR-455-3p hsa-miR-222-3p hsa-miR-1307-3p hsa-miR-223-3p
hsa-miR-16-5p hsa-miR-31-3p hsa-miR-26a-5p hsa-miR-181a-5p hsa-miR-615-3p hsa-miR-335-5p hsa-miR-106b-5p hsa-miR-128-3p hsa-miR-296-3p hsa-miR-324-5p hsa-miR-661 hsa-miR-3200-3p hsa-miR-27a-3p
